# site of polarized growth

Organism: Mus musculus
Source: Gene Ontology annotations
Aspect: cellular component
Evidence codes: IBA biological aspect of ancestor

Any part of a cell where non-isotropic growth takes place.

Genes annotated directly: is active in, IBA (5):
- Cotl1 (coactosin like F-actin binding protein 1)
- Cttn (cortactin)
- Dbn1 (drebrin 1)
- Dbnl (drebrin-like)
- Hcls1 (hematopoietic cell specific Lyn substrate 1)

Further genes annotated to more specific terms (243):
Aatk, Abi1, Abitram, Abl1, Acap3, Adcy10, Adgrl1, Agrn, Als2, Amfr, Ang, Apbb1, Apc, App, Arhgap4, Arhgef7, Arpc2, Arpc3, Arpc5, Atcay, Auts2, Basp1, Boc, C9orf72, Cables1,
Calm1, Calm2, Calm3, Cbarp, Cbl, Ccdc120, Cd2ap, Cdk5, Cdk5r1, Cdk5r2, Cdkl5, Cfl1, Chrna7, Cib1, Clasp2, Clu, Cnr1, Cobl, Copa, Copg2, Cpeb1, Cpeb4, Crmp1, Crp, Crtac1,
Csnk1e, Ctnnd1, Ctsz, Cxadr, Cxcr4, Cyfip1, Cyth2, Dcc, Dclk1, Dctn2, Dcx, Dicer1, Disc1, Dlg3, Dnm2, Dpysl2, Dpysl3, Dscam, Dtnbp1, Dvl1, Dynlt1b, Elavl4, Eno1, Eno2, Epha4,
Eps8, Erc2, Exoc3, Exoc4, Exoc6, Exoc7, Exoc8, Fez1, Fgf13, Fkbp15, Fkbp4, Flna, Flrt3, Fmr1, Frmd7, Fscn1, Fscn3, Gap43, Gdpd5, Git1, Gpm6a, Gprin1, Gria2, Grin1, Grm6,
Gsk3b, Hap1, Hdac5, Hnrnpr, Hsp90aa1, Hsp90ab1, Igf2bp1, Ighmbp2, Inpp5j, Iqgap1, Itga3, Itga4, Katna1, Katnb1, Kif20b, Kif21a, Kif21b, Kif3c, Kif5a, Kif5b, Kif5c, Klc1, L1cam, Lamp5, Limk1,
Lmtk2, Lrig2, Lrp1, Lrp2, Lrrk2, Lrrtm1, Map1b, Map2, Map3k12, Mapk8ip1, Mapk8ip3, Mapt, Marcks, Myh10, Myh14, Myo1a, Myo9a, Ncam1, Ndel1, Ndrg2, Nectin1, Nefl, Neo1, Ngef, Ngfr,
Nin, Nrp1, Nrsn1, Nrxn1, Ntrk2, Olfm1, Orai1, Orai2, Otx2, Pafah1b1, Pak1, Palld, Pard3, Pard6a, Pcdh9, Pcdhgb1, Pclo, Pi4k2a, Pink1, Ppfia1, Ppp1r2, Ppp1r9a, Ppp1r9b, Prex1, Psen1,
Ptbp2, Ptch1, Ptk2b, Ptprf, Ptprs, Ptprz1, Rac3, Rapgef3, Rapgef4, Rasgrf1, Reg1, Rtn4, Rtn4r, Rufy3, Scn11a, Sdc3, Setx, Shank2, Shtn1, Sigmar1, Sirt1, Sirt2, Slc2a13, Smn1, Smo,
Snap25, Snca, Sncb, Snx18, Src, Ssh1, Stim1, Stmn2, Stmn3, Stmn4, Stx3, Syap1, Taok2, Tbc1d24, Tenm2, Thy1, Tiam1, Tiam2, Timp2, Tmod2, Tnk2, Tor1a, Tpm3, Trak1, Trak2,
Trpc5, Trpm1, Trpv2, Trpv4, Tsc1, Tsc2, Tshz3, Tubb3, Twf2, Unc5c, Usp9x, Utrn, Wdr47, Whrn, Ywhae, Zfp804a, Zfyve27, Zpr1

Identifier: GO:0030427
Parent terms: is a cellular anatomical structure
Child terms with annotated genes: growth cone (242); growing cell tip (3)
